Organism: Homo sapiens
Source: DSigDB
Evidence: Therapeutic Target Database

Inhibitor (4):
ABL1, ABL2, HSPA8, P2RY12

Drug s (2):
ABL1, ABL2

Compound: Adenosine triphosphate
